Organism: Homo sapiens
Source: Harmonizome dataset GO Biological Process Annotations 2015
Set type: biological process

Genes (46):
TNFRSF13B, HIF1A, ZC3H8, SLC46A2, BCL2, SH2B2, JAK3, STAT5B, TNFRSF13C, PPP2R3C, CASP3, IKBKB, STAT5A, PMAIP1, TNFSF13B, P2RX7, CHST3, TNFAIP3, SKIL, SPTA1, CORO1A, GAPT, TNFSF14, PIK3CD, LYN,
RC3H1, MEF2C, BAK1, RIPK3, IKBKG, PPP3CB, FADD, FOXN1, BCL2L11, SLC40A1, CACNA1F, FOXP3, ABL1, BAX, LAT, RC3H2, CCNB2, TGFB1, SPNS2, NCKAP1L, RAG1

Gene list: lymphocyte homeostasis
The process of regulating the proliferation and elimination of lymphocytes such that the total number of lymphocytes within a whole or part of an organism is stable over time in the absence of an outside stimulus. (Gene Ontology, GO_0002260)
Link: http://amigo.geneontology.org/amigo/term/GO:0002260
